Organism: Xenopus laevis
Source: Gene Ontology annotations
Aspect: biological process
Evidence codes: IEA electronic annotation

Genes annotated directly (1):
- slc19a1.L (solute carrier family 19 (folate transporter), member 1 L homeolog): acts upstream of or within, IEA

GO term: folate import across plasma membrane
The directed movement of folic acid from outside of a cell, across the plasma membrane and into the cytosol.
Identifier: GO:1904447
Synonyms: folate import into cell
Parent terms: is a import across plasma membrane; is a folate transmembrane transport
